Interleukin-22 (IL22)
Therapeutic Target Database, clinical trial target

Gene: IL22
Synonyms: ZCYTO18; UNQ3099/PRO10096; Interleukin22; ILTIF; IL10related Tcellderivedinducible factor; IL-TIF; IL-22; IL-10-related T-cell-derived-inducible factor; Cytokine Zcyto18
Class: Cytokine: interleukin
Function: Cytokine that contributes to the inflammatory response in vivo.

Drugs by highest clinical status
Phase 2: Fezakinumab; RG7880 (modulator); F-652
Phase 1: ILV-095
